GO term: response to dietary excess
Species: Sus scrofa
Database: Gene Ontology annotations
Description: The physiological process in which dietary excess is sensed by the central nervous system, resulting in a reduction in food intake and increased energy expenditure.
Identifier: GO:0002021
Parent terms: is a response to nutrient levels; is a energy homeostasis
Child terms with annotated genes: reduction of food intake in response to dietary excess (2); diet induced thermogenesis (1)
Aspect: biological process
Evidence codes: IEA electronic annotation

Genes annotated directly (2):
- WNK4 (WNK lysine deficient protein kinase 4): involved in, IEA
- CNTN2 (contactin 2): involved in, IEA

Further genes annotated to more specific terms (2):
GUCA2B, SCT
